Ziphius cavirostris: curated Gene Ontology annotations
Source: UniProt-GOA
Evidence codes: ISS sequence or structural similarity

NADH dehydrogenase (ubiquinone) activity (molecular function, GO:0008137)
- MT-ND4L (NADH-ubiquinone oxidoreductase chain 4L): enables, ISS

nitrite reductase activity (molecular function, GO:0098809)
- MB (Myoglobin): enables, ISS

oxygen carrier activity (molecular function, GO:0005344)
- MB: enables, ISS

peroxidase activity (molecular function, GO:0004601)
- MB: enables, ISS

mitochondrial inner membrane (cellular component, GO:0005743)
- MT-CYB (Cytochrome b): located in, ISS
- MT-ND4L: located in, ISS

respiratory chain complex I (cellular component, GO:0045271)
- MT-ND4L: part of, ISS

sarcoplasm (cellular component, GO:0016528)
- MB: located in, ISS

removal of superoxide radicals (biological process, GO:0019430)
- MB: involved in, ISS
